Curated Gene Ontology annotations of one organism
Evidence codes: EXP inferred from experiment; IPI physical interaction

homoserine O-acetyltransferase activity (molecular function, GO:0004414)
- metAA (Homoserine O-acetyltransferase): enables, EXP PMID:28581482

identical protein binding (molecular function, GO:0042802)
- isp (Peptidase S8/S53 domain-containing protein): enables, IPI with UniProtKB:D0AB41 PMID:20541512

Organism: Shouchella clausii
